GO term: iron-sulfur cluster assembly complex
Species: Sus scrofa
Database: Gene Ontology annotations
Description: A protein complex capable of assembling an iron-sulfur (Fe-S) cluster.
Identifier: GO:1990229
Parent terms: is a protein-containing complex; part of cytoplasm
Child terms with annotated genes: cytosolic [4Fe-4S] assembly targeting complex (7); mitochondrial [2Fe-2S] assembly complex (5); mitochondrial [4Fe-4S] assembly complex (1)
Aspect: cellular component
Evidence codes: IEA electronic annotation

Genes annotated directly: part of, IEA (6):
GLRX5, NUBP2, BOLA1, ISCA2, NUBP1, GLRX3

Further genes annotated to more specific terms (12):
CIAO2A, NFS1, FXN, LYRM4, ISCU, NDOR1, CIAPIN1, NDUFAB1, CIAO2B, MMS19, CIAO1, CIAO3
